Organism: Homo sapiens
Source: miEAA, NPInter mature

microRNAs (98):
hsa-miR-100-3p, hsa-miR-10a-3p, hsa-miR-1244, hsa-miR-1258, hsa-miR-126-3p, hsa-miR-1265, hsa-miR-1270, hsa-miR-1297, hsa-miR-1305, hsa-miR-130a-3p, hsa-miR-1323, hsa-miR-136-3p, hsa-miR-141-3p, hsa-miR-147a, hsa-miR-181a-3p, hsa-miR-181b-5p, hsa-miR-181c-3p, hsa-miR-181d-5p, hsa-miR-190a-5p, hsa-miR-190b-5p, hsa-miR-1912-3p, hsa-miR-1914-3p, hsa-miR-199a-3p, hsa-miR-199b-3p, hsa-miR-200c-3p,
hsa-miR-202-3p, hsa-miR-21-3p, hsa-miR-2116-3p, hsa-miR-219a-1-3p, hsa-miR-22-3p, hsa-miR-222-3p, hsa-miR-23a-3p, hsa-miR-23b-3p, hsa-miR-26a-2-3p, hsa-miR-26b-3p, hsa-miR-3065-3p, hsa-miR-3120-3p, hsa-miR-3123, hsa-miR-3129-5p, hsa-miR-3143, hsa-miR-3144-3p, hsa-miR-3159, hsa-miR-3201, hsa-miR-323a-3p, hsa-miR-323b-3p, hsa-miR-338-3p, hsa-miR-345-5p, hsa-miR-374a-3p, hsa-miR-421, hsa-miR-4251,
hsa-miR-4262, hsa-miR-4272, hsa-miR-4307, hsa-miR-4327, hsa-miR-4465, hsa-miR-489-3p, hsa-miR-495-3p, hsa-miR-498-5p, hsa-miR-505-3p, hsa-miR-508-3p, hsa-miR-511-5p, hsa-miR-513a-3p, hsa-miR-515-3p, hsa-miR-519a-3p, hsa-miR-519e-3p, hsa-miR-541-3p, hsa-miR-542-3p, hsa-miR-543, hsa-miR-545-3p, hsa-miR-548l, hsa-miR-548o-3p, hsa-miR-548p, hsa-miR-550a-3p, hsa-miR-556-3p, hsa-miR-567,
hsa-miR-5688, hsa-miR-569, hsa-miR-570-3p, hsa-miR-573, hsa-miR-580-3p, hsa-miR-593-3p, hsa-miR-609, hsa-miR-620, hsa-miR-634, hsa-miR-640, hsa-miR-649, hsa-miR-651-5p, hsa-miR-660-5p, hsa-miR-665, hsa-miR-7-1-3p, hsa-miR-7-2-3p, hsa-miR-766-3p, hsa-miR-770-5p, hsa-miR-875-3p, hsa-miR-892a, hsa-miR-936, hsa-miR-99a-3p, hsa-miR-99b-3p

microRNA set: HGF
